PD228994
Homo sapiens, Probes & Drugs

Targets (8):
- MEN1 (menin 1): biochemical pActivity 4.4
- CYP2C9 (cytochrome P450 family 2 subfamily C member 9): biochemical pActivity 6.25
- RORC (RAR related orphan receptor C): biochemical pActivity 5.8
- NPSR1 (neuropeptide S receptor 1): biochemical pActivity 4.9
- CYP1A2 (cytochrome P450 family 1 subfamily A member 2): biochemical pActivity 5.4
- KMT2A (lysine methyltransferase 2A): biochemical pActivity 4.4
- CYP2C19 (cytochrome P450 family 2 subfamily C member 19): biochemical pActivity 5.85
- AMPC: biochemical pActivity 4.95
